GO term: endoplasmic reticulum-Golgi intermediate compartment
Species: Arabidopsis thaliana
Database: Gene Ontology annotations
Description: A complex system of membrane-bounded compartments located between endoplasmic reticulum (ER) and the Golgi complex, with a distinctive membrane protein composition; involved in ER-to-Golgi and Golgi-to-ER transport.
Identifier: GO:0005793
Synonyms: EGTC; endoplasmic reticulum-Golgi transport container; ER-Golgi intermediate compartment; ER-Golgi transport container; ERGIC; pre-Golgi intermediate compartment
Parent terms: is a intracellular membrane-bounded organelle; part of cytoplasm
Child terms with annotated genes: endoplasmic reticulum-Golgi intermediate compartment membrane (2); TRAPPI protein complex (1)
Aspect: cellular component
Evidence codes: IBA biological aspect of ancestor

Genes annotated directly: is active in, IBA (15):
AT1G06470, AT1G09580, AT1G14010, AT1G26690, AT1G57620, AT1G69460, AT2G03040, AT2G03290, AT3G10780, AT3G22845, AT3G29070, AT3G59500, AT4G34450, p24beta2, p24delta5

Further genes annotated to more specific terms (3):
- AT1G05780 (Vacuolar ATPase assembly integral membrane protein VMA21-like domain-containing protein)
- AT2G31710 (Vacuolar ATPase assembly integral membrane protein VMA21-like domain-containing protein)
- AT5G58030 (Transport protein particle (TRAPP) component)
